GO term: ornithine decarboxylase activity
Species: Caenorhabditis elegans
Database: Gene Ontology annotations
Description: Catalysis of the reaction: L-ornithine + H+ = CO2 + putrescine.
Identifier: GO:0004586
Parent terms: is a carboxy-lyase activity
Aspect: molecular function
Evidence codes: IBA biological aspect of ancestor; IDA direct assay; IEA electronic annotation

Genes annotated directly (1):
- odc-1 (Ornithine decarboxylase): enables, IDA PMID:7498733; IEA; IBA

Shown not to apply (1):
- azin-1 (AntiZyme INhibitor;Antizyme inhibitor 1;BRCA1): enables, IBA
